Organism: Danio rerio
Source: FishEnrichr library GO Molecular Function 2018
Set type: genes annotated to a Gene Ontology molecular function

Genes (21):
rnpc3 snrpa1 ncbp2 rbpms2b si:ch1073-157b13 snrnp35 rbm22 sart3 snrnp70 mepcea prpf31 snrpa rbm41 toe1 prpf8 rbmx lsm11 snrpb2 prpf4 rbpms2a lsm4

Set: snRNA binding (GO:0017069)
